Relations of Homo sapiens ENC1 in MSigDB transcription factor motif sets, through Pathway Commons

ENC1 has its expression controlled by FOXO4.